apoptotic process involved in blood vessel morphogenesis (GO:1902262)
Rattus norvegicus, miEAA, GO Annotations indirect mature

microRNAs (1):
- rno-miR-29a-3p
